Golgi membrane
Drosophila melanogaster, Gene Ontology annotations

The lipid bilayer surrounding any of the compartments of the Golgi apparatus.

Identifier: GO:0000139
Synonyms: Golgi apparatus membrane
Parent terms: is a bounding membrane of organelle; part of Golgi apparatus
Child terms with annotated genes: cytoplasmic side of Golgi membrane (1)
Aspect: cellular component
Evidence codes: EXP inferred from experiment; IBA biological aspect of ancestor; IC inferred by curator; IDA direct assay; IEA electronic annotation; ISS sequence or structural similarity; NAS non-traceable author statement; TAS traceable author statement

Genes annotated directly (62):
- alpha-Man-IIa (alpha-Mannosidase class II a): is active in, IBA | located in, IDA PMID:10504337; IEA
- alpha-Man-IIb (alpha-Mannosidase class II b): is active in, IBA | located in, TAS PMID:24785692
- alpha4GT1 (alpha1,4-galactosyltransferase 1): is active in, IC | located in, IEA
- Arf1 (ADP ribosylation factor 1): located in, EXP PMID:27535433; IEA
- Arl1 (ADP ribosylation factor-like 1): is active in, IDA PMID:21693198
- atl (atlastin): located in, EXP PMID:19341724; IEA
- ATP6AP2 (ATPase H+ transporting accessory protein 2): located in, IDA PMID:29995586; IEA
- beta4GalNAcTA (beta1,4-N-acetylgalactosaminyltransferase A): located in, IDA PMID:19139268; IEA
- beta4GalNAcTB (beta1,4-N-acetylgalactosaminyltransferase B): located in, IDA PMID:19139268; EXP PMID:21598021; IEA
- beta4GalT7 (beta-4-galactosyltransferase 7): located in, IDA PMID:12244071; IEA
- botv (brother of tout-velu): located in, EXP PMID:23720043; IEA
- CG14232 (uncharacterized protein): is active in, IBA | located in, ISS
- CG17985 (uncharacterized protein): located in, IDA PMID:37116706
- CG31145 (uncharacterized protein): located in, EXP PMID:22900076; IEA
- Cog1 (Component of oligomeric golgi complex 1): located in, NAS PMID:31381138; IEA
- Cog2 (Component of oligomeric golgi complex 2): located in, NAS PMID:31381138; IEA
- Cog3 (Component of oligomeric golgi complex 3): located in, NAS PMID:31381138; IEA
- Cog4 (Component of oligomeric golgi complex 4): located in, NAS PMID:31381138; ISS; IEA
- Cog6 (Component of oligomeric golgi complex 6): located in, NAS PMID:31381138; IEA
- Cog7 (Component of oligomeric golgi complex 7): located in, NAS PMID:31381138; ISS; IEA
- Cog8 (Component of oligomeric golgi complex 8): located in, NAS PMID:31381138; IEA
- egh (egghead): located in, EXP PMID:12454022; TAS PMID:15611100; IEA
- ema (endosomal maturation defective): located in, EXP PMID:22493244; IEA
- Fmr1 (Fragile X messenger ribonucleoprotein 1): located in, IDA PMID:15621528
- fng (fringe): located in, IDA PMID:10899003; IEA
- fws (four way stop): located in, NAS PMID:31381138; IEA
- GABPI (beta4GalNAcTB pilot): located in, IDA PMID:19139268; IDA PMID:21598021; IEA
- gammaCOP (Coat Protein (coatomer) gamma): is active in, IBA | located in, EXP PMID:18398480; EXP PMID:18802472; IEA
- GlcT (Glucosylceramide synthase): located in, IDA PMID:15210713; IEA
- Glg1 (Golgi complex-localized glycoprotein 1): is active in, IBA | located in, IDA PMID:9405636; IEA
- Gmap (Golgi microtubule-associated protein): located in, IDA PMID:24835455
- Hip14 (Huntingtin-interacting protein 14): is active in, IBA | located in, EXP PMID:18032660; EXP PMID:18719403; EXP PMID:20599894; IEA
- l(2)gl (lethal (2) giant larvae): located in, IDA PMID:15621528
- nac (neuronally altered carbohydrate): is active in, IBA | located in, EXP PMID:15530860; EXP PMID:19948734; IDA PMID:22745127; IEA
- Pgant1 (Polypeptide N-Acetylgalactosaminyltransferase 1): located in, TAS PMID:11925450; IEA
- Pgant2 (Polypeptide N-Acetylgalactosaminyltransferase 2): located in, TAS PMID:11925450; IEA
- Pgant3 (Polypeptide N-Acetylgalactosaminyltransferase 3): located in, TAS PMID:11925450; EXP PMID:20371600; IEA
- Pgant35A (Polypeptide N-acetylgalactosaminyltransferase 35A): located in, TAS PMID:11925450; IEA
- Pgant4 (Polypeptide N-Acetylgalactosaminyltransferase 4): located in, TAS PMID:11925450; IEA
- Pgant5 (Polypeptide N-Acetylgalactosaminyltransferase 5): located in, TAS PMID:11925450; IEA
- Pgant6 (Polypeptide N-Acetylgalactosaminyltransferase 6): located in, TAS PMID:11925450; IEA
- Pgant7 (Polypeptide N-Acetylgalactosaminyltransferase 7): located in, TAS PMID:11925450; IEA
- Pgant9 (Polypeptide N-Acetylgalactosaminyltransferase 9): located in, IDA PMID:30158631; IEA
- PGAP2 (Post-GPI attachment to proteins 2): located in, IEA; ISS
- pip (pipe): located in, NAS PMID:11076773; EXP PMID:12941941; IEA
- Rab6 (Rab6): located in, EXP PMID:17827179; EXP PMID:21835342; IEA
- rho (rhomboid): located in, IDA PMID:11672524; IDA PMID:12169630; IEA
- rho-4 (rhomboid-4): located in, IDA PMID:12169630
- ru (roughoid): located in, IDA PMID:12169630
- sau (sauron): located in, EXP PMID:24786584; IDA PMID:28883096; IEA
- Sec22 (Secretory 22): is active in, IBA | located in, ISS PMID:15544955
- senju (senju): is active in, IBA | located in, EXP PMID:25901322; IEA
- SiaT (Sialyltransferase): located in, IDA PMID:14612445
- sog (short gastrulation): located in, EXP PMID:20599894; IEA
- sotv (sister of tout-velu): located in, EXP PMID:23720043; IEA
- SPoCk (Secretory Pathway Calcium atpase): is active in, IBA | located in, IDA PMID:16609144
- stet (stem cell tumor): located in, IDA PMID:12169630
- Syx16 (Syntaxin 16): located in, IC PMID:12414991; IEA
- Syx5 (Syntaxin 5): is active in, IBA | located in, ISS
- Tango1 (Transport and Golgi organization 1): located in, EXP PMID:16452979; EXP PMID:23369713; IEA
- wls (wntless): located in, EXP PMID:16678096; IDA PMID:18160348; IDA PMID:18193032; EXP PMID:18193037; 2 more
- Zdhhc8 (Zinc finger DHHC-type containing 8): located in, EXP PMID:30735487; IEA

Genes annotated directly: is active in, IBA | located in, ISS; IEA (6):
Unc50, PGAP3, beta3GalTII, GlcAT-I, alpha-Man-Ia, brn

Genes annotated directly: located in, IEA (61):
alphaCOP ArfGAP3 Arfip Bet1 beta'COP betaCOP CG10000 CG13937 CG14024 CG15643 CG15880 CG31743 CG31776 CG3253 CG32576 CG3652 CG4645 CG5934 CG7272 CG7304 CG7579 CG7990 Cpes deltaCOP EMC5
epsilonCOP fj FucTB Grasp65 Hmt-1 Hs3st-B ksh Mgat1 Myt1 Nhe1 NUCB1 p115 Pgant8 Psn Rab30 RabX5 Rich S S1P SCAP Sec23 Sec24AB SelG sfl slv
Snx3 spi SppL Taz Tpst ttv Yip1d1 Ykt6 zetaCOP Zip102B Zip99C

Genes annotated directly: is active in, IBA | located in, IEA (20):
- CG11357 (uncharacterized protein)
- CG30036 (uncharacterized protein)
- CG30037 (uncharacterized protein)
- CG3038 (uncharacterized protein)
- CG5510 (uncharacterized protein)
- CG8668 (uncharacterized protein)
- CG8673 (uncharacterized protein)
- frc (fringe connection)
- Fur1 (Furin 1)
- GalT1 (beta1,3-galactosyltransferase 1)
- GlcAT-P (Glucuronyltransferase P)
- GlcAT-S (Glucuronyltransferase S)
- Golgin84 (Golgin-84)
- Gos28 (Golgi SNARE, 28 kDa)
- Mgat2 (Mannosyl (alpha-1,6-)-glycoprotein beta-1,2-N-acetylglucosaminyltransferase)
- Papst2 (PAPS transporter 2)
- sll (slalom)
- Sys1 (Sys1 golgi trafficking protein)
- Ugalt (UDP-galactose transporter)
- Yif1 (Yip1-interacting factor 1)

Genes annotated directly: is active in, IBA (27):
- Efr (ER GDP-fucose transporter)
- SMSr (Sphingomyelin synthase related)
- CG14408 (uncharacterized protein)
- CG15651 (uncharacterized protein)
- meigo (medial glomeruli)
- CG1116 (uncharacterized protein)
- CG11857 (uncharacterized protein)
- CG5021 (uncharacterized protein)
- CG13409 (uncharacterized protein)
- ArfGAP1 (ADP-ribosylation factor GTPase activating protein 1)
- Vps45 (Vacuolar protein sorting 45)
- ergic53 (ergic53)
- CG14971 (uncharacterized protein)
- CG14511 (uncharacterized protein)
- pcs (parcas)
- CG14621 (uncharacterized protein)
- CG9356 (uncharacterized protein)
- CG3500 (uncharacterized protein)
- alpha-Man-Ic (alpha-Mannosidase class I c)
- Hpd (4-hydroxyphenylpyruvate dioxygenase)
- Fur2 (Furin 2)
- Rab2 (Rab2)
- Naa60 (N(alpha)-acetyltransferase 60)
- Slh (SLY-1 homologous)
- CG15814 (uncharacterized protein)
- CG7011 (uncharacterized protein)
- heix (heixuedian)

Genes annotated directly: located in, ISS; IEA (8):
- Hs2st (Heparan sulfate 2-O-sulfotransferase)
- Sac1 (Sac1 phosphatase)
- LPCAT (Lysophosphatidylcholine acyltransferase)
- Membrin (membrin)
- Rheb (Ras homolog enriched in brain)
- oxt (peptide O-xylosyltransferase)
- CG15099 (uncharacterized protein)
- CG2938 (uncharacterized protein)

Genes annotated directly: located in, ISS (12):
- C1GalTA (Core 1 Galactosyltransferase A)
- CG13893 (uncharacterized protein)
- CG33635 (uncharacterized protein)
- CG5447 (uncharacterized protein)
- Efa6 (Exchange factor for Arf 6)
- ICA69 (Islet cell autoantigen 69 kDa)
- siz (schizo)
- step (steppke)
- syd (sunday driver)
- Syx6 (Syntaxin 6)
- Uxs (UDP-xylose synthase)
- Vti1a (Vesicle transport through interaction with t-SNAREs 1a)

Genes annotated directly: is active in, ISS | located in, IEA (4):
CG14015, Chpf, Chsy, Csgalnact
